PPIA (Homo sapiens): relations recorded in curated interaction databases

PPIA interacts with AAR2 (BioGRID) [PMID 28515276]; ACAA2 (BioGRID) [PMID 31536960]; ACE2 (BioGRID) [PMID 36712291]; ACOT1 (BioGRID) [PMID 31536960]; ACOT7 (BioGRID) [PMID 35831314]; ACOT8 (BioGRID) [PMID 26186194, 28514442]; ACTB (BioGRID/HPRD) [PMID 16049941, 25678563]; ACTR2 (BioGRID) [PMID 35271311]; ADARB1 (BioGRID) [PMID 32433965]; AGPAT1 (BioGRID) [PMID 33961781]; AGR2 (BioGRID) [PMID 30575818, 31436131]; AGRN (BioGRID) [PMID 29872149]; AIFM1 (IntAct) [PMID 14716299]; AIMP2 (BioGRID) [PMID 35546148]; AK3 (BioGRID) [PMID 31536960]; AKT1 (BioGRID) [PMID 16027165]; ALDH2 (BioGRID) [PMID 28514442]; ALDH7A1 (IntAct/BioGRID) [PMID 26496610]; ANXA1 (IntAct/BioGRID) [PMID 26496610]; ANXA7 (BioGRID) [PMID 26496610]; APBB1 (HPRD) [PMID 16049941]; APP (IntAct/BioGRID/HPRD) [PMID 16049941, 21832049, 32814053]; ARHGAP12 (BioGRID) [PMID 28514442]; ARL10 (BioGRID) [PMID 35844135]; ARL2 (BioGRID) [PMID 35844135].
PPIA interacts with ARL6 (BioGRID) [PMID 35844135]; ARL6IP4 (IntAct) [PMID 32814053]; ARMC6 (BioGRID) [PMID 33961781]; ARMC8 (BioGRID) [PMID 29911972]; ARRB1 (IntAct) [PMID 17620599]; ARRB2 (IntAct/BioGRID) [PMID 17620599]; ASXL1 (BioGRID) [PMID 36180891]; ASXL2 (BioGRID) [PMID 36180891]; ATF1 (BioGRID) [PMID 25192599]; ATF2 (BIND/IntAct) [PMID 15546613, 22304920]; ATG16L1 (BioGRID) [PMID 30196744]; ATP11C (BioGRID) [PMID 33961781]; ATXN3 (BioGRID) [PMID 30455355]; AURKB (BioGRID) [PMID 31586073]; AXL (IntAct/BioGRID) [PMID 31980649]; B2M (IntAct) [PMID 26439010]; BAAT (IntAct) [PMID 32814053]; BACE1 (IntAct) [PMID 20354142]; BAP1 (BioGRID) [PMID 35446349]; BCL7B (IntAct/BioGRID) [PMID 26496610]; BIRC3 (BioGRID) [PMID 30948266]; BMI1 (IntAct) [PMID 34316702]; BPY2 (IntAct/BioGRID) [PMID 30021884]; BPY2B (IntAct/BioGRID) [PMID 30021884]; BPY2C (IntAct/BioGRID) [PMID 30021884].
PPIA interacts with BSG (BIND/IntAct/BioGRID/HPRD) [PMID 11353871, 11943775, 15688292, 34709727]; BTBD1 (BioGRID) [PMID 33961781]; BTF3 (BioGRID) [PMID 33644029]; C10orf53 (BioGRID) [PMID 33961781]; C16orf87 (IntAct) [PMID 32814053]; C18orf21 (BioGRID) [PMID 33961781]; C9orf78 (BioGRID) [PMID 35241646]; CALCOCO2 (BioGRID) [PMID 33545068]; CAPG (BioGRID) [PMID 35831314]; CAPZB (BioGRID) [PMID 35271311]; CARS2 (BioGRID) [PMID 31536960]; CBFB (BioGRID) [PMID 26344197]; CCDC148 (BioGRID) [PMID 26186194, 28514442]; CCNF (BioGRID) [PMID 36114006]; CCR1 (BioGRID) [PMID 33961781]; CCRL2 (BioGRID) [PMID 26186194, 28514442]; CD247 (IntAct) [PMID 24502978]; CD99 (BIND/BioGRID/HPRD) [PMID 15388255]; CDC34 (BioGRID) [PMID 29564676]; CDC42 (BioGRID) [PMID 31871319]; CDH1 (BioGRID) [PMID 16212417]; CDK2 (BioGRID) [PMID 21319273]; CDK2AP1 (BioGRID) [PMID 17353931]; CDK5 (IntAct) [PMID 32814053]; CDK5RAP3 (BioGRID) [PMID 17353931].
PPIA interacts with CDK7 (BioGRID) [PMID 36042349]; CDK9 (BioGRID) [PMID 26209609]; CEP63 (IntAct) [PMID 35709258]; CEP76 (IntAct) [PMID 32814053]; CFL1 (BioGRID) [PMID 26344197, 31536960]; CFTR (IntAct) [PMID 29924966, 36012204]; CHAC2 (BioGRID) [PMID 33961781]; CHI3L1 (BIND) [PMID 15688292]; CHMP4A (BioGRID) [PMID 14505569]; CIR1 (BioGRID) [PMID 33961781]; CIT (BioGRID) [PMID 31586073]; CLCN2 (BioGRID) [PMID 33961781]; COG2 (BioGRID) [PMID 33961781]; COL1A1 (BioGRID) [PMID 33961781]; COL1A2 (BioGRID) [PMID 33961781]; COMMD1 (BioGRID) [PMID 33961781]; COMP (IntAct) [PMID 23956175]; COPS5 (IntAct/BioGRID) [PMID 21145461]; COPS7B (IntAct/BioGRID) [PMID 26496610]; COX15 (IntAct/BioGRID) [PMID 29128334]; CPLX1 (BioGRID) [PMID 22939629]; CRIP1 (BioGRID) [PMID 26344197]; CRK (IntAct/DIP) [PMID 26656091]; CRYAB (HPRD) [PMID 16049941]; CRYGN (BioGRID) [PMID 33961781].
PPIA interacts with CSDE1 (IntAct/BioGRID) [PMID 26496610]; CTBP1 (IntAct) [PMID 31041561]; CTNNB1 (BioGRID) [PMID 28790108]; CUL1 (IntAct/BioGRID) [PMID 21145461]; CUL3 (IntAct/BioGRID) [PMID 21145461, 35563538]; CUL4B (IntAct/BioGRID) [PMID 21145461, 28225217]; CUL7 (BioGRID) [PMID 24711643]; DAXX (BioGRID) [PMID 32545337]; DCAF15 (IntAct/BioGRID) [PMID 26496610]; DDRGK1 (BioGRID) [PMID 32807901]; DDX17 (BioGRID) [PMID 28514442]; DDX31 (BioGRID) [PMID 28514442, 33961781]; DDX39B (BioGRID) [PMID 32989256]; DDX3X (BioGRID) [PMID 25678563, 34445801]; DDX46 (BioGRID) [PMID 26344197]; DDX6 (BioGRID) [PMID 31536960]; DLST (IntAct/BioGRID) [PMID 29128334]; DMAC2L (IntAct/BioGRID) [PMID 26496610]; DNM1 (HPRD) [PMID 16049941]; DNM1L (IntAct/BioGRID) [PMID 26496610, 29128334]; DPP4 (BioGRID) [PMID 34709727]; DUSP28 (BioGRID) [PMID 27432908]; DUSP4 (BioGRID) [PMID 27432908]; DUSP9 (BioGRID) [PMID 27432908]; DXO (BioGRID) [PMID 26186194].
PPIA interacts with DYRK2 (IntAct) [PMID 32707033]; E2F1 (BIND) [PMID 11799067, 12808131]; E2F4 (BIND) [PMID 11799067, 15525513, 15782160]; EAPP (BioGRID) [PMID 26186194, 28514442]; EBF2 (BioGRID) [PMID 33961781]; EEF2 (BioGRID) [PMID 25678563]; EFTUD2 (BioGRID) [PMID 28515276]; EGFL8 (BioGRID) [PMID 33961781]; EIF4A1 (BioGRID) [PMID 25678563]; EIF4A2 (BioGRID) [PMID 25678563]; EIF4A3 (BioGRID) [PMID 25678563]; ELAVL1 (BioGRID) [PMID 19322201]; ELOA2 (BioGRID) [PMID 33961781]; EMC4 (BioGRID) [PMID 27342126]; ENO1 (BioGRID) [PMID 22939629, 25678563]; EPB41L4B (IntAct/BioGRID) [PMID 26496610]; ERCC6 (BioGRID) [PMID 31722399]; ERRFI1 (BioGRID) [PMID 20351267]; ESR1 (BioGRID) [PMID 23576398]; ETFA (BioGRID) [PMID 31536960, 35831314]; ETFB (BioGRID) [PMID 31536960, 35831314]; EWSR1 (BioGRID) [PMID 24999758]; EZH2 (BioGRID) [PMID 36517590]; FADD (BioGRID) [PMID 30561431]; FANCD2 (BioGRID) [PMID 31180492].
PPIA interacts with FBLN7 (BioGRID) [PMID 33961781]; FBP1 (BioGRID) [PMID 32041737]; FKBP14 (BioGRID) [PMID 33961781]; FKBP2 (BioGRID) [PMID 31536960]; FKBP3 (BioGRID) [PMID 31536960]; FLI1 (BIND) [PMID 15735734]; FN1 (BioGRID) [PMID 19738201]; FN3KRP (BioGRID) [PMID 26186194, 28514442]; FNDC5 (BioGRID) [PMID 33961781]; FOXN3 (BioGRID) [PMID 33961781]; FOXO1 (BioGRID) [PMID 36964488]; FRMD1 (BioGRID) [PMID 28514442, 33961781]; FRMD6 (IntAct) [PMID 32814053]; FUS (BioGRID) [PMID 25192599]; FYN (BioGRID) [PMID 8183901]; G3BP1 (BioGRID) [PMID 28394340]; GAB2 (IntAct/BioGRID) [PMID 31980649]; GABARAP (IntAct) [PMID 20562859]; GABARAPL1 (IntAct) [PMID 20562859]; GABARAPL2 (IntAct) [PMID 20562859]; GABPB1 (IntAct) [PMID 32814053]; GAPDH (BioGRID) [PMID 25678563]; GART (IntAct/BioGRID) [PMID 26496610]; GCM1 (BIND) [PMID 15864327]; GDPD1 (BioGRID) [PMID 26186194, 28514442].
PPIA interacts with GFAP (HPRD) [PMID 16049941]; GJB5 (BioGRID) [PMID 33961781]; GKN1 (BioGRID) [PMID 28514442]; GNG8 (BioGRID) [PMID 33961781]; GOLGA8A (BioGRID) [PMID 33961781]; GPALPP1 (BioGRID) [PMID 33961781]; GPATCH2L (IntAct) [PMID 32814053]; GPC1 (BioGRID) [PMID 27576135]; GRB2 (IntAct/BioGRID) [PMID 12577067, 31980649]; GRHPR (BioGRID) [PMID 27684187]; GRSF1 (BioGRID) [PMID 32645484]; GTF2B (BioGRID) [PMID 26186194, 28514442, 33961781]; H2AX (IntAct/BioGRID) [PMID 20000738]; HAGH (BioGRID) [PMID 35831314]; HBM (BioGRID) [PMID 28514442, 33961781]; HCFC1 (BioGRID) [PMID 31536960]; HCRTR2 (IntAct) [PMID 32814053]; HDAC5 (BioGRID) [PMID 21081666]; HDAC6 (BioGRID) [PMID 35676659]; HEATR5A (BioGRID) [PMID 26344197]; HEBP1 (BioGRID) [PMID 31536960]; HEXIM1 (BioGRID) [PMID 29845934]; HINT2 (BioGRID) [PMID 33961781]; HLA-B (IntAct) [PMID 26439010]; HNRNPA1 (BioGRID) [PMID 22446626, 25324306, 25678563].
PPIA interacts with HNRNPA2B1 (BioGRID) [PMID 25678563]; HNRNPC (BioGRID) [PMID 25678563]; HNRNPF (IntAct) [PMID 32814053]; HNRNPK (BioGRID) [PMID 25678563]; HNRNPM (BioGRID) [PMID 25678563]; HRAS (IntAct) [PMID 30194290]; HSD17B10 (IntAct/BioGRID) [PMID 29128334]; HSP90AA1 (HPRD) [PMID 16049941]; HSPA1A (BioGRID) [PMID 25678563, 32687490]; HSPA1B (BioGRID) [PMID 25678563, 32687490]; HSPA5 (BioGRID) [PMID 36042349]; HSPA7 (BioGRID) [PMID 25678563, 32687490]; HSPA8 (HPRD) [PMID 16049941]; HSPE1 (BioGRID) [PMID 26344197]; HTN3 (BioGRID) [PMID 26544073]; HUWE1 (BioGRID) [PMID 25147182]; HYOU1 (BioGRID) [PMID 33961781]; ICE2 (BioGRID) [PMID 26186194, 28514442, 33961781]; ID2 (IntAct) [PMID 32814053]; IFIH1 (BioGRID) [PMID 28594325]; IGBP1 (BioGRID) [PMID 22939629]; IGH (BioGRID) [PMID 33961781]; IKZF1 (BioGRID) [PMID 35583604]; IKZF3 (BioGRID) [PMID 35583604]; INPP5A (BioGRID) [PMID 26186194, 28514442].
PPIA interacts with INS (BioGRID) [PMID 32457219]; INSIG1 (BioGRID) [PMID 32322062]; ISG15 (BioGRID) [PMID 33024031]; ISOC2 (BioGRID) [PMID 31536960]; ITGA4 (BioGRID) [PMID 22623428]; ITK (BioGRID/HPRD) [PMID 11830645]; ITLN2 (BioGRID) [PMID 33961781]; ITPRID2 (BioGRID) [PMID 26186194, 28514442, 33961781]; JAK2 (BioGRID/HPRD) [PMID 12668872]; JUN (BIND/IntAct) [PMID 15546613, 25609649]; KAT6A (BioGRID) [PMID 36180891]; KCTD17 (IntAct) [PMID 32814053]; KHSRP (BioGRID) [PMID 35831314]; KIF14 (BioGRID) [PMID 31586073]; KIF20A (BioGRID) [PMID 31586073]; KIF23 (BioGRID) [PMID 31586073]; KIR2DS2 (BioGRID) [PMID 26186194, 28514442]; KLB (IntAct/BioGRID) [PMID 30021884]; KLF15 (BioGRID) [PMID 33961781]; KLHL15 (BioGRID) [PMID 33961781]; KLHL22 (BioGRID) [PMID 33961781]; KLK10 (BioGRID) [PMID 33961781]; KMT2A (BIND) [PMID 15960974]; KRAS (IntAct) [PMID 30194290]; KYNU (BioGRID) [PMID 26344197].
PPIA interacts with L1TD1 (IntAct) [PMID 25702638]; LDHA (BioGRID) [PMID 26344197]; LDHB (BioGRID) [PMID 26344197]; LGALS3 (BioGRID) [PMID 31536960]; LGALS9 (BioGRID) [PMID 31995728]; LIG4 (BioGRID) [PMID 22990118]; LNX1 (IntAct/BioGRID) [PMID 25416956]; LOXL2 (BioGRID) [PMID 31409639]; LOXL4 (BioGRID) [PMID 33961781]; LRRC8E (BioGRID) [PMID 33961781]; LYN (BioGRID) [PMID 8183901]; LYST (IntAct/BioGRID) [PMID 26496610]; MACO1 (IntAct/BioGRID) [PMID 30021884]; MAGEB4 (BioGRID) [PMID 33961781]; MAP1LC3A (IntAct) [PMID 20562859]; MAP1LC3B (IntAct) [PMID 20562859]; MAP3K5 (HPRD) [PMID 16049941]; MAPT (IntAct) [PMID 35063084]; MATN2 (BioGRID) [PMID 33961781]; MATN3 (IntAct) [PMID 23956175]; MAVS (BioGRID) [PMID 28594325]; MAX (BIND) [PMID 12808131]; MBD5 (BioGRID) [PMID 36180891]; MBD6 (BioGRID) [PMID 36180891]; MBP (HPRD) [PMID 16049941].
PPIA interacts with MCM2 (BioGRID) [PMID 25963833]; MEPCE (BioGRID) [PMID 29845934]; METTL14 (IntAct/BioGRID) [PMID 29507755]; MKNK1 (IntAct/BioGRID) [PMID 26496610]; MSRA (BioGRID) [PMID 35831314]; MTMR14 (BioGRID) [PMID 27432908]; MYC (BIND/BioGRID) [PMID 12808131, 29467282, 36424410]; MYCN (BioGRID) [PMID 35013218]; MYH9 (IntAct/BioGRID) [PMID 26496610]; N4BP2L2 (BioGRID) [PMID 21516116]; NAA40 (BioGRID) [PMID 33916271]; NCOR1 (IntAct) [PMID 32814053]; NDN (IntAct/BioGRID) [PMID 32529326]; NEDD8 (IntAct/BioGRID) [PMID 21145461]; NEFL (HPRD) [PMID 16049941]; NEO1 (BIND) [PMID 8652511]; NFX1 (BioGRID) [PMID 31059266]; NINL (BioGRID) [PMID 26485645]; NOTCH3 (BioGRID) [PMID 25356737]; NPB (BioGRID) [PMID 28514442]; NPHP4 (BioGRID) [PMID 33961781]; NPM1 (BioGRID) [PMID 25678563]; NR1I2 (BioGRID) [PMID 25678563]; NR2C2 (BioGRID) [PMID 30463901]; NRAS (IntAct/BioGRID) [PMID 30194290].
PPIA interacts with NRXN1 (BIND); NSD2 (BioGRID) [PMID 31248990]; NSF (HPRD) [PMID 16049941]; NTRK1 (BioGRID) [PMID 25921289]; NXT1 (BioGRID) [PMID 33961781]; OBSL1 (BioGRID) [PMID 24711643]; PABIR3 (BioGRID) [PMID 33961781]; PARK7 (IntAct/BioGRID) [PMID 29128334, 31536960]; PAXIP1 (BioGRID) [PMID 22990118]; PBK (BioGRID) [PMID 33961781]; PCK2 (BioGRID) [PMID 26344197, 28514442, 33961781]; PCNA (IntAct/BioGRID) [PMID 20849852]; PDE4B (BioGRID) [PMID 34039624]; PEBP1 (BioGRID) [PMID 26344197]; PEDS1 (BioGRID) [PMID 26496610]; PELO (IntAct) [PMID 32814053]; PGAM1 (HPRD) [PMID 16049941]; PHB1 (BioGRID) [PMID 25678563, 27025967]; PHF11 (BioGRID) [PMID 33961781]; PIAS1 (BioGRID) [PMID 34537242]; PIAS2 (BioGRID) [PMID 25678563]; PIGT (BioGRID) [PMID 33961781]; PIH1D1 (BioGRID) [PMID 28515276]; PIK3CA (BioGRID) [PMID 34591612]; PIN1 (BioGRID) [PMID 26344197].
PPIA interacts with PINK1 (BioGRID) [PMID 31300519, 33961781]; PIR (BioGRID) [PMID 26344197]; PKM (BioGRID) [PMID 31536960]; PKN3 (IntAct/BioGRID) [PMID 26496610]; PLEKHA4 (BioGRID) [PMID 31091453]; PLEKHG6 (BioGRID) [PMID 28514442]; PMEPA1 (BioGRID) [PMID 33961781]; POLL (BioGRID) [PMID 26186194, 28514442]; POLR2A (BIND) [PMID 15899964]; POT1 (BioGRID) [PMID 20811636]; POU2F1 (BioGRID) [PMID 27465491]; POU5F1 (BioGRID) [PMID 21151833]; PPIAL4G (BioGRID) [PMID 33961781]; PPIF (IntAct/BioGRID) [PMID 30021884]; PPP2R2B (BioGRID) [PMID 33961781]; PPP3CA (BIND/DIP/BioGRID) [PMID 12218175, 12357034, 18838687]; PPP3R1 (BIND/BioGRID/HPRD) [PMID 12218175, 12357034]; PPT1 (BioGRID) [PMID 26217791]; PRAP1 (BioGRID) [PMID 26186194, 28514442]; PRC1 (BioGRID) [PMID 31586073]; PRDX5 (BioGRID) [PMID 31536960]; PRKCZ (BioGRID) [PMID 29491746]; PRKN (IntAct/BioGRID) [PMID 24244333, 25959826, 32929329, 35256949]; PRKX (BioGRID) [PMID 33961781]; PRLR (BioGRID/HPRD) [PMID 12668872].
PPIA interacts with PROS1 (IntAct) [PMID 32814053]; PRPF19 (BioGRID) [PMID 25678563]; PRPF8 (BioGRID) [PMID 28515276]; PRR13 (IntAct/BioGRID/HPRD) [PMID 16189514]; PRSS23 (IntAct/BioGRID/HPRD) [PMID 16169070]; PSMD4 (BioGRID) [PMID 26344197]; PTCH1 (BioGRID) [PMID 26885983]; PTMA (BioGRID) [PMID 22939629]; PTPRN (IntAct/BioGRID/HPRD) [PMID 16273344]; RAB10 (BioGRID) [PMID 26344197]; RAB5C (IntAct/BioGRID) [PMID 26496610]; RAC1 (IntAct/BioGRID) [PMID 31980649]; RAC2 (BioGRID) [PMID 31871319]; RAC3 (BioGRID) [PMID 31871319]; RAD23B (BioGRID) [PMID 22939629]; RAD52 (IntAct/BioGRID) [PMID 19338310]; RAN (BioGRID) [PMID 25678563]; RARA (BioGRID) [PMID 25678563]; RB1 (BIND/BioGRID/HPRD) [PMID 12210730]; RBL2 (BIND) [PMID 15525513]; RBM4 (IntAct/BioGRID) [PMID 26496610]; RC3H1 (BioGRID) [PMID 26170170]; RCAN1 (BioGRID) [PMID 28514442]; RCAN2 (BioGRID) [PMID 28514442]; RECQL4 (BioGRID) [PMID 29229926].
PPIA interacts with RHOA (BioGRID) [PMID 31871319]; RHOB (BioGRID) [PMID 31871319]; RHOBTB2 (BioGRID) [PMID 31871319]; RHOC (BioGRID) [PMID 31871319]; RHOD (BioGRID) [PMID 31871319]; RHOF (BioGRID) [PMID 31871319]; RHOG (BioGRID) [PMID 31871319]; RHOH (BioGRID) [PMID 31871319]; RHOJ (BioGRID) [PMID 31871319]; RHOU (BioGRID) [PMID 31871319]; RHOV (BioGRID) [PMID 31871319]; RIBC1 (BioGRID) [PMID 33961781]; RIGI (BioGRID) [PMID 28594325, 32513696]; RND1 (BioGRID) [PMID 31871319]; RND2 (BioGRID) [PMID 31871319]; RND3 (BioGRID) [PMID 31871319]; RNF113A (BioGRID) [PMID 35819319]; RNF115 (BioGRID) [PMID 22315970]; RNF141 (BioGRID) [PMID 33961781]; RNF4 (BioGRID) [PMID 29180619]; RNGTT (BioGRID) [PMID 27432908]; RPA2 (BioGRID) [PMID 22939629]; RPL11 (BioGRID) [PMID 35073964]; RPL23A (BioGRID) [PMID 22863883]; RPS15 (IntAct) [PMID 32814053].
PPIA interacts with RUNX2 (BioGRID) [PMID 33961781]; S100A8 (IntAct/BioGRID/HPRD) [PMID 16169070]; SALL3 (BioGRID) [PMID 33961781]; SAMHD1 (BioGRID) [PMID 31797533]; SAR1B (BioGRID) [PMID 35271311]; SCAMP2 (BioGRID) [PMID 33961781]; SCGB1D1 (BioGRID) [PMID 33961781]; SDHA (IntAct/BioGRID) [PMID 29128334]; SFPQ (BioGRID) [PMID 25678563]; SFXN4 (BioGRID) [PMID 33961781]; SGK1 (BioGRID) [PMID 17353931]; SH2D3C (IntAct/BioGRID) [PMID 31980649]; SH3BGRL (BioGRID) [PMID 35831314]; SIM2 (BIND) [PMID 11782478]; SLFN11 (BioGRID) [PMID 33863777]; SLITRK2 (BioGRID) [PMID 33961781]; SMARCA2 (BioGRID) [PMID 33961781]; SMARCD1 (BioGRID) [PMID 33961781]; SMARCD2 (BioGRID) [PMID 33961781]; SNCA (IntAct/BioGRID) [PMID 31980649]; SNRPF (BioGRID) [PMID 28514442]; SNW1 (IntAct/BioGRID) [PMID 32814053, 33961781]; SNX27 (BioGRID) [PMID 28514442, 33961781]; SNX3 (BioGRID) [PMID 22939629]; SOAT1 (IntAct/BioGRID) [PMID 29128334].
PPIA interacts with SOCS1 (BioGRID) [PMID 34606626]; SOD1 (IntAct/BioGRID) [PMID 22939629, 26344197, 29128334]; SOD2 (BioGRID) [PMID 31536960]; SOX10 (IntAct) [PMID 32814053]; SOX2 (BioGRID) [PMID 34732716]; SPNS3 (BioGRID) [PMID 33961781]; SPTAN1 (HPRD) [PMID 16049941]; SQSTM1 (BioGRID) [PMID 32774749]; SRPK1 (IntAct/BioGRID) [PMID 23602568]; SRPK2 (IntAct/BioGRID) [PMID 23602568, 26167880]; STIM1 (IntAct) [PMID 32814053]; STK11 (BioGRID) [PMID 33961781]; STRN3 (IntAct) [PMID 32814053]; STX3 (IntAct/BioGRID) [PMID 26496610]; STXBP1 (HPRD) [PMID 16049941]; SUPT5H (IntAct/HPRD) [PMID 16169070]; SUZ12 (BIND) [PMID 15225548]; TAF1 (BIND) [PMID 12808131, 15899964]; TAGLN (IntAct) [PMID 32774160]; TAGLN2 (BioGRID) [PMID 22939629]; TANK (BioGRID) [PMID 30561431]; TAPBPL (IntAct) [PMID 26439010]; TARDBP (BioGRID) [PMID 25678563]; TCF4 (IntAct/BioGRID) [PMID 25416956, 32814053]; TCP1 (BioGRID) [PMID 25678563].
PPIA interacts with TERT (BioGRID) [PMID 23741361]; TFCP2 (BioGRID) [PMID 31501420]; TIMM10 (BioGRID) [PMID 33961781]; TIMM8A (BioGRID) [PMID 31536960]; TMCC2 (BioGRID) [PMID 25678563]; TMEM116 (BioGRID) [PMID 33961781]; TMEM176B (BioGRID) [PMID 33961781]; TMEM237 (BioGRID) [PMID 26186194, 28514442, 33961781]; TMOD2 (BioGRID) [PMID 25678563]; TMT1A (IntAct) [PMID 32814053]; TNIP2 (BioGRID) [PMID 27609421]; TRIM23 (BioGRID) [PMID 35844135]; TRIM25 (IntAct/BioGRID) [PMID 22810585, 29117863]; TRIM37 (BioGRID) [PMID 33194618]; TRIM67 (BioGRID) [PMID 36215168]; TRMT6 (IntAct) [PMID 32814053]; TSFM (BioGRID) [PMID 28514442, 31536960]; TUBA1B (BioGRID) [PMID 25678563]; TUBB (HPRD) [PMID 16049941]; TWF1 (BioGRID) [PMID 33961781]; TWIST1 (BioGRID) [PMID 34881782]; U2AF2 (BioGRID) [PMID 26641092]; UBE2M (BioGRID) [PMID 28581483]; UBE2N (IntAct/BioGRID) [PMID 26496610]; UBE2U (BioGRID) [PMID 33961781].
PPIA interacts with UBE2V1 (IntAct) [PMID 26496610]; UBE3A (BioGRID) [PMID 31329371]; UCHL1 (HPRD) [PMID 16049941]; UFL1 (BioGRID) [PMID 32807901]; UNG (HPRD) [PMID 16049941]; UQCRQ (BioGRID) [PMID 28514442]; USP11 (BioGRID) [PMID 36490346]; USP4 (BioGRID) [PMID 23022198, 29396555]; UTRN (IntAct/DIP) [PMID 18838687]; VCAM1 (IntAct/BioGRID) [PMID 19738201, 22623428]; VCP (BioGRID) [PMID 35562734]; VDAC1 (IntAct/BioGRID) [PMID 29128334]; VIM (BioGRID) [PMID 25678563]; VIRMA (BioGRID) [PMID 29507755]; WBP4 (BioGRID) [PMID 28838205]; WWOX (IntAct) [PMID 32814053]; YAP1 (BioGRID) [PMID 31501420]; YWHAZ (IntAct/HPRD) [PMID 15161933, 16049941]; YY1 (BioGRID) [PMID 7541038]; ZBBX (BioGRID) [PMID 28514442]; ZBTB2 (BioGRID) [PMID 33301849]; ZC2HC1C (IntAct) [PMID 32814053]; ZC3H18 (BioGRID) [PMID 29298432]; ZCCHC17 (BioGRID) [PMID 28514442]; ZER1 (IntAct/BioGRID) [PMID 26496610].
PPIA interacts with ZFP36L2 (BioGRID) [PMID 29449217]; ZKSCAN8 (IntAct) [PMID 32814053]; ZNF444 (IntAct) [PMID 32814053]; ZNF491 (BioGRID) [PMID 28514442, 33961781]; ZNF598 (BioGRID) [PMID 28685749]; ZNF695 (BioGRID) [PMID 33961781]; ZNF875 (BioGRID) [PMID 25678563]; ZRANB1 (BioGRID) [PMID 35944360]; ZSCAN9 (IntAct) [PMID 32814053]; ZYX (IntAct) [PMID 11423549].
PPIA is in a complex with AIFM1 (CORUM) [PMID 14716299].